microRNA set: BCDIN3D-AS1
Species: Homo sapiens
Database: miEAA, NPInter mature

microRNAs (11):
hsa-miR-141-3p, hsa-miR-18a-3p, hsa-miR-18b-5p, hsa-miR-200a-5p, hsa-miR-224-5p, hsa-miR-299-3p, hsa-miR-300, hsa-miR-381-3p, hsa-miR-4735-5p, hsa-miR-670-5p, hsa-miR-760
